Organism: Homo sapiens
Source: miEAA, GO Annotations indirect mature

microRNAs (117):
- hsa-miR-567
- hsa-miR-208a-5p
- hsa-miR-6790-3p
- hsa-miR-4701-5p
- hsa-let-7b-3p
- hsa-miR-149-3p
- hsa-miR-519d-5p
- hsa-miR-324-5p
- hsa-miR-1273h-5p
- hsa-miR-371a-5p
- hsa-miR-208b-5p
- hsa-miR-485-5p
- hsa-miR-4695-5p
- hsa-miR-486-3p
- hsa-miR-30b-3p
- hsa-miR-3924
- hsa-miR-6785-5p
- hsa-miR-1185-1-3p
- hsa-miR-4731-5p
- hsa-miR-33a-5p
- hsa-miR-182-3p
- hsa-miR-30c-2-3p
- hsa-miR-26b-5p
- hsa-miR-4728-5p
- hsa-miR-371b-5p
- hsa-miR-455-3p
- hsa-miR-4477b
- hsa-miR-373-5p
- hsa-miR-362-3p
- hsa-miR-7106-5p
- hsa-let-7a-5p
- hsa-miR-15b-5p
- hsa-miR-588
- hsa-miR-335-5p
- hsa-miR-6843-3p
- hsa-miR-3074-3p
- hsa-miR-3941
- hsa-miR-4307
- hsa-miR-6892-5p
- hsa-miR-4722-5p
- hsa-miR-2276-5p
- hsa-miR-3174
- hsa-miR-663a
- hsa-miR-6892-3p
- hsa-miR-16-5p
- hsa-miR-890
- hsa-miR-29c-3p
- hsa-miR-297
- hsa-miR-6840-3p
- hsa-miR-1277-5p
- hsa-miR-5011-5p
- hsa-miR-4707-3p
- hsa-miR-6799-5p
- hsa-miR-1185-2-3p
- hsa-miR-6788-5p
- hsa-miR-3689a-3p
- hsa-miR-32-3p
- hsa-miR-6779-5p
- hsa-let-7f-1-3p
- hsa-miR-6516-5p
- hsa-miR-495-3p
- hsa-miR-5787
- hsa-let-7a-3p
- hsa-miR-5690
- hsa-miR-329-3p
- hsa-miR-6513-3p
- hsa-miR-6848-3p
- hsa-miR-4775
- hsa-miR-4729
- hsa-miR-4505
- hsa-miR-3663-5p
- hsa-miR-98-3p
- hsa-miR-6131
- hsa-miR-6083
- hsa-miR-4787-5p
- hsa-miR-7856-5p
- hsa-miR-4755-3p
- hsa-miR-616-5p
- hsa-miR-6883-5p
- hsa-miR-501-5p
- hsa-miR-665
- hsa-miR-642a-5p
- hsa-miR-190a-3p
- hsa-miR-302d-5p
- hsa-miR-4785
- hsa-miR-3689c
- hsa-miR-1245a
- hsa-miR-6787-5p
- hsa-miR-6721-5p
- hsa-let-7f-2-3p
- hsa-miR-6499-3p
- hsa-miR-570-3p
- hsa-miR-339-5p
- hsa-miR-3187-3p
- hsa-miR-8079
- hsa-miR-887-5p
- hsa-miR-378a-5p
- hsa-miR-7977
- hsa-miR-6780a-5p
- hsa-miR-4454
- hsa-miR-8055
- hsa-miR-302b-5p
- hsa-miR-8485
- hsa-miR-603
- hsa-miR-5688
- hsa-miR-4435
- hsa-miR-548s
- hsa-miR-3689b-3p
- hsa-miR-29a-3p
- hsa-miR-1908-5p
- hsa-miR-4433a-5p
- hsa-miR-6884-5p
- hsa-miR-4789-5p
- hsa-miR-30c-1-3p
- hsa-miR-320a-3p
- hsa-miR-372-5p
- hsa-miR-6821-3p

microRNA set: membrane raft organization (GO:0031579)
